inner ear receptor cell stereocilium organization
Sus scrofa, Gene Ontology annotations

A process that is carried out at the cellular level which results in the assembly, arrangement of constituent parts, or disassembly of a stereocilium. A stereocilium is an actin-based protrusion from the apical surface of inner ear receptor cells.

Identifier: GO:0060122
Synonyms: inner ear hair cell receptor stereocilium organization; inner ear receptor stereocilium organisation
Parent terms: is a neuron projection development; part of inner ear receptor cell development
Child terms with annotated genes: auditory receptor cell stereocilium organization (5); vestibular receptor cell stereocilium organization (1)
Aspect: biological process
Evidence codes: IBA biological aspect of ancestor; IEA electronic annotation

Genes annotated directly (4):
- IFT88 (intraflagellar transport 88): involved in, IBA
- LOC100515559 (uncharacterized LOC100515559): involved in, IBA; IEA
- TSKU (tsukushi, small leucine rich proteoglycan): involved in, IEA
- WHRN (whirlin): involved in, IEA

Further genes annotated to more specific terms (4):
- CLRN2 (clarin 2)
- PLS1 (plastin 1)
- SOD1 (superoxide dismutase 1)
- MYO3B (myosin IIIB)
